# Capza2

Organism: Mus musculus
Source: miEAA, NPInter mature

microRNAs (14):
mmu-miR-128-3p mmu-miR-129-2-3p mmu-miR-191-3p mmu-miR-1941-3p mmu-miR-1968-5p mmu-miR-216b-5p mmu-miR-337-3p mmu-miR-344-3p mmu-miR-34a-5p mmu-miR-450b-3p mmu-miR-452-3p mmu-miR-677-5p mmu-miR-702-3p mmu-miR-764-3p
